# Ndc80 complex

Organism: Bos taurus
Source: Gene Ontology annotations
Aspect: cellular component
Evidence codes: IBA biological aspect of ancestor; IEA electronic annotation; ISS sequence or structural similarity

An essential outer kinetochore complex involved in the attachment of microtubule ends to the chromosomes during mitosis.

Genes annotated directly (4):
- SPC25 (SPC25 component of NDC80 kinetochore complex): part of, IEA; ISS; IBA
- NUF2 (NUF2 component of NDC80 kinetochore complex): part of, IEA
- SPC24 (SPC24 component of NDC80 kinetochore complex): part of, IBA; IEA; ISS
- NDC80 (NDC80 kinetochore complex component): part of, IEA; IBA

Identifier: GO:0031262
Synonyms: Nuf2-Ndc80 complex
Parent terms: is a protein-containing complex; part of outer kinetochore
